Starch and Sucrose Metabolism
Mus musculus, PathWhiz, Enrichment Map gene sets

Identifier: PW002481
Note: members projected from human orthologs

Genes (7):
Pgm2, Hk1, Hkdc1, Ganab, Gys1, Gbe1, Gpi1
